Organism: Saccharomyces cerevisiae S288C
Source: Gene Ontology annotations
Aspect: cellular component
Evidence codes: IDA direct assay

Genes annotated directly (2):
- NIC96 (linker nucleoporin NIC96): part of, IDA PMID:18046406
- NUP82 (linker nucleoporin NUP82): part of, IDA PMID:18046406

GO term: nuclear pore linkers
A substructure of the nuclear pore complex (NPC) that serves to connect members of the central transport channel (composed of FG-nucleoporins) to the core scaffold (composed of the inner and outer NPC rings). In S. cerevisiae, the linkers are Nic96p and Nup82p. In vertebrates, they are Nup93 and Nup88. Components are arranged in 8-fold symmetrical 'spokes' around the central transport channel. Both linkers can be isolated in association with specific FG-nucleoporins, complexes that are sometimes referred to as the Nic96 complex (Nic96p-Nsp1p-Nup49p-Nup57p) and the Nup82 complex (Nup82p-Nup116p-Nup159p-Gle2p).
Identifier: GO:0044612
Parent terms: is a nuclear protein-containing complex; part of nuclear pore
